GO Biological Process Annotations
Organism: Homo sapiens
Source: Harmonizome
curated annotations of genes with biological processes

positive regulation of immunological synapse formation: CCR7
  Any process that activates or increases the frequency, rate or extent of immunological synapse formation. (Gene Ontology, GO_2000522)
mesenchymal cell proliferation involved in ureteric bud development: BMP2, BMP4, GPC3
  The multiplication or reproduction of cells, resulting in the expansion of a mesenchymal cell population of the ureteric bud, that contributes to ureteric bud development. (Gene Ontology, GO_0072138)
posttranslational protein targeting to membrane, translocation: SEC63
  The process in which a protein translocates through the ER membrane posttranslationally. (Gene Ontology, GO_0031204)
regulation of membrane depolarization during cardiac muscle cell action potential: ANK3, CAV3, GJA5, RANGRF
  Any process that modulates the frequency, rate or extent of membrane depolarization during a cardiac muscle cell action potential. (Gene Ontology, GO_1900825)
positive regulation of cytokine secretion involved in immune response: F2RL1, TEK, TNFRSF14, WNT5A
  Any process that activates or increases the frequency, rate, or extent of cytokine secretion contributing to an immune response. (Gene Ontology, GO_0002741)
negative regulation of complement activation, lectin pathway: A2M, SERPING1
  Any process that stops, prevents, or reduces the rate of complement activation by the lectin pathway. (Gene Ontology, GO_0001869)
positive regulation of large conductance calcium-activated potassium channel activity: GAL, GALR2
  Any process that activates or increases the frequency, rate or extent of large conductance calcium-activated potassium channel activity. (Gene Ontology, GO_1902608)
negative regulation of antigen processing and presentation of peptide antigen via mhc class ii: HLA-DOA, HLA-DOB
  Any process that stops, prevents, or reduces the frequency, rate, or extent of antigen processing and presentation of peptide antigen via MHC class II. (Gene Ontology, GO_0002587)
positive regulation of monocyte chemotactic protein-1 production: ADIPOQ, IL1B, TWIST1
  Any process that activates or increases the frequency, rate, or extent of production of monocyte chemotactic protein-1. (Gene Ontology, GO_0071639)
negative regulation of apoptotic process involved in outflow tract morphogenesis: FOXC1, FOXC2
  Any process that stops, prevents or reduces the frequency, rate or extent of apoptotic process involved in outflow tract morphogenesis. (Gene Ontology, GO_1902257)
regulation of connective tissue growth factor production: IL13
  Any process that modulates the frequency, rate, or extent of connective tissue growth factor production. (Gene Ontology, GO_0032643)
potassium ion export across plasma membrane: KCNH2, KCNQ1
  The directed movement of potassium ions from inside of a cell, across the plasma membrane and into the extracellular region. (Gene Ontology, GO_0097623)
negative regulation of toll-like receptor 3 signaling pathway: F2RL1, TNFAIP3
  Any process that stops, prevents, or reduces the frequency, rate, or extent of toll-like receptor 3 signaling pathway. (Gene Ontology, GO_0034140)
myeloid dendritic cell activation involved in immune response: DOCK2, PYCARD
  The change in morphology and behavior of a myeloid dendritic cell resulting from exposure to a cytokine, chemokine, cellular ligand, or soluble factor, leading to the initiation or perpetuation of an immune response. (Gene Ontology, GO_0002277)
positive regulation of potassium ion export across plasma membrane: NPPA
regulation of planar cell polarity pathway involved in axis elongation: SFRP1, SFRP2, SFRP5
  Any process that modulates the frequency, rate or extent of planar cell polarity pathway involved in axis elongation. (Gene Ontology, GO_2000040)
regulation of postsynaptic density protein 95 clustering: CRIPT
  Any process that modulates the frequency, rate or extent of postsynaptic density protein 95 clustering. (Gene Ontology, GO_1902897)
negative regulation of inner ear receptor cell differentiation: DLL1, HES1, HES5
  Any process that stops, prevents or reduces the frequency, rate or extent of inner ear receptor cell differentiation. (Gene Ontology, GO_2000981)
negative regulation of cell-cell adhesion mediated by cadherin: EPCAM, MAD2L2, PLG, RGCC
  Any process that stops, prevents, or reduces the frequency, rate or extent of cell-cell adhesion mediated by cadherin. (Gene Ontology, GO_2000048)
suppression by virus of host apoptotic process: BAD, BCL2L1
  Any viral process that inhibits apoptosis of infected host cells, facilitating prolonged cell survival during viral replication. (Gene Ontology, GO_0019050)
negative regulation of single-species biofilm formation in or on host organism: BPIFA1, LTF
  Any process that stops, prevents or reduces the frequency, rate or extent of single-species biofilm formation in or on host organism. (Gene Ontology, GO_1900229)
negative regulation of nfat protein import into nucleus: DYRK2, GSK3B, MAPK7, MTOR, TBC1D10C
  Any process that stops, prevents, or reduces the frequency, rate or extent of the movement of an NFAT protein from the cytoplasm to the nucleus. (Gene Ontology, GO_0051534)
regulation of apoptotic process in bone marrow: LEF1
  Any process that modulates the occurrence or rate of cell death by apoptotic process in the bone marrow. (Gene Ontology, GO_0071865)
positive regulation of inositol trisphosphate biosynthetic process: GPER1, HRH1, LHCGR, P2RY1, POU1F1
  Any process that activates or increases the frequency, rate or extent of the chemical reactions and pathways resulting in the formation of inositol trisphosphate. (Gene Ontology, GO_0032962)
regulation of mature b cell apoptotic process: ADA, BCL10, CD74, MIF
  Any process that modulates the frequency, rate, or extent of mature B cell apoptotic process. (Gene Ontology, GO_0002905)
regulation of myosin light chain kinase activity: IL1B
  Any process that modulates the frequency, rate or extent of myosin light chain kinase activity. (Gene Ontology, GO_0035504)
negative regulation of dna recombination at telomere: TERF2IP
  Any process that stops, prevents, or reduces the frequency, rate or extent of genetic recombination within the telomere. (Gene Ontology, GO_0048239)
non-canonical wnt signaling pathway via jnk cascade: DVL3, FZD10, FZD7, MYOC, WNT5A
  The series of molecular signals initiated by binding of a Wnt protein to a frizzled family receptor on the surface of the target cell, where the signal is passed on via the JNK cascade. (Gene Ontology, GO_0038031)
negative regulation of mitochondrial dna metabolic process: LIG3, PID1
  Any process that stops, prevents or reduces the frequency, rate or extent of mitochondrial DNA metabolic process. (Gene Ontology, GO_1901859)
positive regulation of t-helper 17 cell differentiation: IL12B, IL12RB1, IL23A, IL23R
  Any process that activates or increases the frequency, rate or extent of T-helper 17 cell differentiation. (Gene Ontology, GO_2000321)
